Organism: Macaca mulatta
Source: Gene Ontology annotations
Aspect: biological process
Evidence codes: IEA electronic annotation

Genes annotated directly (1):
- RPLP2 (ribosomal protein lateral stalk subunit P2): involved in, IEA

Further genes annotated to more specific terms (31):
- ABCE1 (ATP binding cassette subfamily E member 1)
- ANKZF1 (ankyrin repeat and zinc finger peptidyl tRNA hydrolase 1)
- ASCC2 (activating signal cointegrator 1 complex subunit 2)
- ASCC3 (activating signal cointegrator 1 complex subunit 3)
- CDK5RAP3 (CDK5 regulatory subunit associated protein 3)
- DDRGK1 (DDRGK domain containing 1)
- EIF4E2 (eukaryotic translation initiation factor 4E family member 2)
- ELAC1 (elaC ribonuclease Z 1)
- GCN1 (GCN1 activator of EIF2AK4)
- GIGYF2 (GRB10 interacting GYF protein 2)
- HBS1L (HBS1 like translational GTPase)
- KLHDC10 (kelch domain containing 10)
- LTN1 (listerin E3 ubiquitin protein ligase 1)
- MTRFR (mitochondrial translation release factor in rescue)
- NEMF (nuclear export mediator factor)
- PELO (pelota mRNA surveillance and ribosome rescue factor)
- RACK1 (receptor for activated C kinase 1)
- RCHY1 (ring finger and CHY zinc finger domain containing 1)
- RNF14 (ring finger protein 14)
- RNF25 (ring finger protein 25)
- SAYSD1 (SAYSVFN motif domain containing 1)
- SKIC2 (SKI2 subunit of superkiller complex)
- SKIC3 (SKI3 subunit of superkiller complex)
- SKIC8 (SKI8 subunit of superkiller complex)
- TCF25 (transcription factor 25)
- TRIP4 (thyroid hormone receptor interactor 4)
- TRNT1 (tRNA nucleotidyl transferase 1)
- UFL1 (UFM1 specific ligase 1)
- UFSP2 (UFM1 specific peptidase 2)
- USP10 (ubiquitin specific peptidase 10)
- ZNF598 (zinc finger protein 598, E3 ubiquitin ligase)

GO term: cytoplasmic translational elongation
The successive addition of amino acid residues to a nascent polypeptide chain during protein biosynthesis in the cytoplasm.
Identifier: GO:0002182
Parent terms: is a translational elongation; part of cytoplasmic translation
Child terms with annotated genes: rescue of stalled cytosolic ribosome (31); CAT tailing (1)
